# B cell activation (GO:0042113)

Organism: Homo sapiens
Source: miEAA, GO Annotations indirect mature

microRNAs (563):
hsa-miR-6893-3p, hsa-miR-4745-5p, hsa-miR-3622b-3p, hsa-miR-6830-3p, hsa-miR-548bb-5p, hsa-miR-5193, hsa-miR-6731-5p, hsa-miR-124-3p, hsa-miR-6126, hsa-miR-8055, hsa-miR-6130, hsa-miR-665, hsa-miR-1304-3p, hsa-miR-6883-5p, hsa-miR-6839-5p, hsa-miR-4279, hsa-miR-197-3p, hsa-miR-181b-2-3p, hsa-miR-6763-5p, hsa-miR-4756-5p, hsa-miR-4779, hsa-miR-376c-5p, hsa-miR-210-3p, hsa-miR-4756-3p, hsa-miR-6856-3p,
hsa-miR-4667-3p, hsa-miR-367-3p, hsa-miR-4738-3p, hsa-miR-4251, hsa-miR-1261, hsa-miR-6774-5p, hsa-miR-4504, hsa-miR-432-3p, hsa-miR-7160-5p, hsa-miR-661, hsa-miR-6855-5p, hsa-miR-30a-5p, hsa-miR-3691-3p, hsa-miR-548ae-5p, hsa-miR-296-5p, hsa-miR-6857-5p, hsa-miR-539-5p, hsa-miR-3675-3p, hsa-miR-34b-3p, hsa-miR-6833-5p, hsa-miR-3065-3p, hsa-miR-4323, hsa-miR-5682, hsa-miR-548aj-3p, hsa-miR-6820-3p,
hsa-miR-548d-5p, hsa-miR-4736, hsa-miR-3689a-3p, hsa-miR-96-5p, hsa-miR-5706, hsa-miR-19b-1-5p, hsa-miR-520f-3p, hsa-miR-6875-5p, hsa-miR-4710, hsa-miR-7975, hsa-miR-6512-3p, hsa-miR-1271-5p, hsa-miR-875-5p, hsa-miR-4476, hsa-miR-1273h-5p, hsa-miR-1275, hsa-miR-20a-5p, hsa-miR-4420, hsa-miR-4735-5p, hsa-miR-1343-5p, hsa-miR-5688, hsa-miR-135a-5p, hsa-miR-6513-3p, hsa-miR-6873-5p, hsa-miR-7111-5p,
hsa-miR-6759-3p, hsa-miR-6849-5p, hsa-miR-4697-3p, hsa-miR-4437, hsa-miR-4533, hsa-miR-4659a-3p, hsa-miR-2682-5p, hsa-miR-4671-3p, hsa-miR-2116-3p, hsa-miR-199a-5p, hsa-miR-644a, hsa-miR-219b-3p, hsa-miR-4481, hsa-miR-145-5p, hsa-miR-381-3p, hsa-miR-10a-5p, hsa-miR-4762-3p, hsa-miR-3136-5p, hsa-miR-744-5p, hsa-miR-6754-3p, hsa-miR-5698, hsa-miR-498-5p, hsa-miR-5196-3p, hsa-miR-3118, hsa-miR-4722-3p,
hsa-miR-4517, hsa-miR-6822-5p, hsa-miR-514b-5p, hsa-miR-214-3p, hsa-miR-4704-3p, hsa-miR-3614-5p, hsa-miR-6124, hsa-miR-27a-3p, hsa-miR-125a-5p, hsa-miR-184, hsa-miR-302c-3p, hsa-miR-3164, hsa-miR-200b-3p, hsa-miR-5010-5p, hsa-miR-302b-3p, hsa-miR-4723-5p, hsa-miR-4777-3p, hsa-miR-4999-5p, hsa-miR-548as-5p, hsa-miR-181b-3p, hsa-miR-6829-3p, hsa-miR-744-3p, hsa-miR-521, hsa-miR-660-3p, hsa-miR-3650,
hsa-miR-4652-3p, hsa-miR-6085, hsa-miR-1291, hsa-miR-383-3p, hsa-miR-3665, hsa-miR-106a-5p, hsa-miR-6864-3p, hsa-miR-4752, hsa-miR-675-5p, hsa-miR-4302, hsa-miR-148b-3p, hsa-miR-8065, hsa-miR-148a-3p, hsa-miR-6809-3p, hsa-miR-6768-3p, hsa-miR-5693, hsa-miR-4510, hsa-miR-625-5p, hsa-miR-92a-3p, hsa-miR-6859-3p, hsa-miR-6797-5p, hsa-miR-548h-5p, hsa-miR-6499-3p, hsa-miR-1321, hsa-miR-5583-3p,
hsa-miR-6516-3p, hsa-miR-26b-5p, hsa-miR-203b-3p, hsa-miR-4674, hsa-miR-30d-3p, hsa-miR-3192-3p, hsa-miR-548y, hsa-miR-582-5p, hsa-miR-7845-5p, hsa-miR-4527, hsa-miR-532-3p, hsa-miR-370-3p, hsa-miR-4793-5p, hsa-miR-1468-3p, hsa-miR-525-5p, hsa-miR-889-5p, hsa-miR-548i, hsa-miR-3929, hsa-miR-129-5p, hsa-miR-6789-3p, hsa-miR-3175, hsa-miR-4753-3p, hsa-miR-6807-5p, hsa-miR-544b, hsa-miR-6884-5p,
hsa-miR-6871-3p, hsa-miR-2355-5p, hsa-miR-652-3p, hsa-miR-181d-5p, hsa-miR-548a-5p, hsa-miR-508-5p, hsa-miR-4750-3p, hsa-miR-548am-3p, hsa-miR-6864-5p, hsa-miR-27b-3p, hsa-miR-4270, hsa-miR-6791-3p, hsa-miR-3156-5p, hsa-miR-376b-3p, hsa-miR-605-3p, hsa-miR-6134, hsa-miR-155-5p, hsa-miR-19b-3p, hsa-miR-939-5p, hsa-miR-194-3p, hsa-miR-4739, hsa-miR-4714-3p, hsa-miR-1976, hsa-miR-134-5p, hsa-miR-5007-5p,
hsa-miR-409-3p, hsa-miR-6086, hsa-miR-4496, hsa-miR-8056, hsa-miR-3191-5p, hsa-miR-4775, hsa-miR-147a, hsa-miR-4786-5p, hsa-miR-3126-5p, hsa-miR-3154, hsa-miR-6756-3p, hsa-miR-425-5p, hsa-miR-488-5p, hsa-miR-6868-3p, hsa-miR-4325, hsa-miR-30e-3p, hsa-miR-509-3-5p, hsa-miR-7-5p, hsa-miR-6870-5p, hsa-miR-509-5p, hsa-miR-29a-3p, hsa-miR-7703, hsa-miR-30c-5p, hsa-miR-4679, hsa-miR-9-5p,
hsa-miR-376b-5p, hsa-miR-1827, hsa-miR-1252-5p, hsa-miR-548j-5p, hsa-miR-4525, hsa-miR-6736-5p, hsa-miR-3977, hsa-miR-6869-5p, hsa-miR-6735-3p, hsa-miR-520a-5p, hsa-miR-365a-5p, hsa-miR-6727-3p, hsa-miR-6788-5p, hsa-miR-526b-3p, hsa-miR-200a-3p, hsa-miR-7855-5p, hsa-miR-6813-5p, hsa-miR-361-3p, hsa-miR-6747-3p, hsa-miR-495-3p, hsa-miR-3689d, hsa-miR-6746-5p, hsa-miR-141-3p, hsa-miR-6855-3p, hsa-miR-1-3p,
hsa-miR-500a-3p, hsa-let-7a-5p, hsa-miR-6799-5p, hsa-miR-92b-3p, hsa-miR-3606-3p, hsa-miR-34a-5p, hsa-miR-503-5p, hsa-miR-6506-5p, hsa-miR-6878-5p, hsa-miR-3691-5p, hsa-miR-548ad-5p, hsa-miR-8085, hsa-miR-548aq-5p, hsa-miR-142-3p, hsa-miR-26a-5p, hsa-miR-4797-5p, hsa-miR-4648, hsa-miR-5000-5p, hsa-miR-548aj-5p, hsa-miR-5004-5p, hsa-miR-548j-3p, hsa-miR-6742-5p, hsa-miR-4537, hsa-miR-9500, hsa-miR-6771-5p,
hsa-miR-1297, hsa-miR-1248, hsa-miR-17-5p, hsa-miR-626, hsa-miR-6793-3p, hsa-miR-6851-5p, hsa-miR-3681-5p, hsa-miR-6778-5p, hsa-miR-29a-5p, hsa-miR-34c-5p, hsa-miR-93-5p, hsa-miR-548az-5p, hsa-miR-6893-5p, hsa-miR-3150a-3p, hsa-miR-6783-5p, hsa-miR-3158-5p, hsa-miR-6760-3p, hsa-miR-548t-5p, hsa-miR-3190-3p, hsa-miR-519d-3p, hsa-miR-890, hsa-miR-130b-5p, hsa-miR-25-5p, hsa-miR-512-3p, hsa-miR-921,
hsa-miR-619-5p, hsa-miR-3192-5p, hsa-miR-6846-3p, hsa-miR-6876-3p, hsa-miR-4307, hsa-miR-4662a-5p, hsa-miR-6077, hsa-miR-548au-3p, hsa-miR-1537-5p, hsa-miR-101-3p, hsa-miR-3161, hsa-miR-765, hsa-miR-4465, hsa-miR-4768-5p, hsa-miR-548ak, hsa-miR-4743-3p, hsa-miR-6873-3p, hsa-miR-218-5p, hsa-miR-3613-3p, hsa-miR-1183, hsa-miR-6750-5p, hsa-miR-4713-5p, hsa-miR-17-3p, hsa-miR-29c-3p, hsa-miR-4649-3p,
hsa-miR-4645-3p, hsa-miR-548ap-5p, hsa-miR-324-5p, hsa-miR-6791-5p, hsa-miR-6765-3p, hsa-miR-6802-3p, hsa-miR-4751, hsa-miR-655-5p, hsa-miR-3149, hsa-miR-6867-5p, hsa-miR-6876-5p, hsa-miR-3157-5p, hsa-miR-22-3p, hsa-miR-518c-5p, hsa-miR-627-3p, hsa-miR-4796-3p, hsa-miR-500b-5p, hsa-miR-128-3p, hsa-miR-346, hsa-miR-6503-5p, hsa-miR-6833-3p, hsa-miR-548au-5p, hsa-miR-362-5p, hsa-miR-590-3p, hsa-miR-185-5p,
hsa-miR-6742-3p, hsa-miR-29b-3p, hsa-miR-548b-5p, hsa-miR-3689c, hsa-miR-548ae-3p, hsa-miR-4450, hsa-miR-224-5p, hsa-miR-6127, hsa-miR-548f-5p, hsa-miR-193b-3p, hsa-miR-8089, hsa-miR-924, hsa-miR-548ah-5p, hsa-miR-548ar-5p, hsa-miR-10b-5p, hsa-miR-887-5p, hsa-miR-365b-5p, hsa-miR-5694, hsa-miR-6776-5p, hsa-miR-182-5p, hsa-miR-663a, hsa-miR-302f, hsa-miR-599, hsa-miR-4701-3p, hsa-miR-3672,
hsa-miR-193b-5p, hsa-miR-5089-5p, hsa-miR-5003-3p, hsa-miR-4768-3p, hsa-miR-648, hsa-miR-6840-3p, hsa-miR-1247-3p, hsa-miR-4252, hsa-miR-30a-3p, hsa-miR-1233-5p, hsa-miR-6720-5p, hsa-miR-4722-5p, hsa-miR-135b-5p, hsa-miR-16-5p, hsa-miR-6834-5p, hsa-miR-4276, hsa-miR-4478, hsa-miR-1257, hsa-miR-548w, hsa-miR-548ah-3p, hsa-miR-548c-3p, hsa-miR-4684-5p, hsa-miR-378j, hsa-miR-6516-5p, hsa-miR-8485,
hsa-miR-4269, hsa-miR-140-5p, hsa-miR-4292, hsa-miR-32-5p, hsa-miR-1587, hsa-miR-106b-5p, hsa-miR-7158-3p, hsa-miR-6787-3p, hsa-miR-106b-3p, hsa-miR-142-5p, hsa-miR-8052, hsa-miR-4473, hsa-miR-6780a-5p, hsa-miR-513c-3p, hsa-miR-6775-3p, hsa-miR-7114-5p, hsa-miR-21-5p, hsa-miR-6814-5p, hsa-miR-4690-3p, hsa-miR-2276-5p, hsa-miR-4513, hsa-miR-7847-3p, hsa-miR-3120-5p, hsa-miR-3911, hsa-miR-3667-3p,
hsa-miR-34b-5p, hsa-miR-4284, hsa-miR-4667-5p, hsa-miR-325, hsa-miR-658, hsa-miR-4718, hsa-miR-4742-3p, hsa-miR-6129, hsa-miR-25-3p, hsa-miR-206, hsa-miR-484, hsa-miR-6785-5p, hsa-miR-1253, hsa-miR-152-3p, hsa-miR-129-1-3p, hsa-miR-7106-5p, hsa-miR-6849-3p, hsa-miR-331-3p, hsa-miR-548am-5p, hsa-miR-4439, hsa-miR-5685, hsa-miR-6779-5p, hsa-miR-3620-5p, hsa-miR-200c-3p, hsa-miR-3199,
hsa-miR-3689b-3p, hsa-miR-342-3p, hsa-miR-4728-5p, hsa-miR-24-3p, hsa-miR-7162-3p, hsa-miR-3609, hsa-miR-6754-5p, hsa-miR-4433b-3p, hsa-miR-6875-3p, hsa-miR-3167, hsa-miR-3127-3p, hsa-miR-20b-5p, hsa-miR-376a-3p, hsa-miR-7110-3p, hsa-miR-455-3p, hsa-miR-513a-3p, hsa-miR-6857-3p, hsa-miR-335-5p, hsa-miR-4700-5p, hsa-miR-631, hsa-miR-6073, hsa-miR-199b-5p, hsa-miR-559, hsa-miR-377-5p, hsa-miR-429,
hsa-miR-486-5p, hsa-miR-6734-3p, hsa-miR-6880-5p, hsa-miR-876-5p, hsa-miR-635, hsa-miR-548ay-5p, hsa-miR-4686, hsa-miR-4256, hsa-miR-129-2-3p, hsa-miR-3622a-3p, hsa-miR-548x-3p, hsa-miR-767-5p, hsa-miR-4778-3p, hsa-miR-30c-1-3p, hsa-miR-4665-5p, hsa-miR-548g-5p, hsa-miR-6780a-3p, hsa-miR-485-5p, hsa-miR-412-3p, hsa-miR-1205, hsa-miR-4536-5p, hsa-miR-4282, hsa-miR-4524b-3p, hsa-miR-4782-5p, hsa-miR-766-5p,
hsa-miR-668-3p, hsa-miR-8062, hsa-miR-4441, hsa-miR-1296-3p, hsa-miR-3714, hsa-miR-548o-5p, hsa-miR-766-3p, hsa-miR-3180-5p, hsa-miR-30c-2-3p, hsa-miR-4433a-3p, hsa-miR-6768-5p, hsa-miR-3678-3p, hsa-miR-548x-5p, hsa-miR-300, hsa-miR-587, hsa-miR-449c-5p, hsa-miR-6890-3p, hsa-miR-335-3p, hsa-miR-4455, hsa-miR-877-3p, hsa-miR-3682-5p, hsa-miR-940, hsa-miR-7150, hsa-miR-496, hsa-miR-1249-5p,
hsa-miR-125b-5p, hsa-miR-1184, hsa-miR-4677-3p, hsa-miR-8081, hsa-miR-2467-3p, hsa-miR-6808-5p, hsa-miR-3179, hsa-miR-6881-3p, hsa-miR-548c-5p, hsa-miR-149-3p, hsa-miR-4418, hsa-miR-1306-5p, hsa-miR-574-5p, hsa-miR-2392, hsa-miR-6740-5p, hsa-miR-33a-5p, hsa-miR-6825-5p, hsa-miR-30b-3p, hsa-miR-6817-3p, hsa-miR-3170, hsa-miR-548aw, hsa-miR-19a-3p, hsa-miR-6074, hsa-miR-548ab, hsa-miR-5590-3p,
hsa-miR-6133, hsa-miR-3679-3p, hsa-miR-3148, hsa-miR-363-3p, hsa-miR-33a-3p, hsa-miR-548aq-3p, hsa-miR-4524a-3p, hsa-miR-150-5p, hsa-miR-4711-5p, hsa-miR-7156-3p, hsa-miR-4659b-3p, hsa-miR-1224-5p, hsa-miR-1262
